# long QT syndrome 10

Organism: Mus musculus
Source: Alliance of Genome Resources disease annotations
Evidence codes: IEA electronic annotation

A long QT syndrome that has material basis in dominant inheritance of mutation in the SCN4B gene on chromosome 11q23.3.

Associated genes (1):
- Scn4b (sodium channel, type IV, beta): implicated via orthology, IEA based on SCN4B (Hsa)

Identifier: DOID:0110651
Synonyms: LQT10; SCN4B-RELATED CONDITION
Parent terms: is a autosomal dominant disease; is a long QT syndrome
